# hydrolase activity, acting on glycosyl bonds

Organism: Xenopus laevis
Source: Gene Ontology annotations
Aspect: molecular function
Evidence codes: IEA electronic annotation; ISS sequence or structural similarity

Catalysis of the hydrolysis of any glycosyl bond.

Genes annotated directly (1):
- macrod2.S (MACRO domain containing 2 S homeolog): enables, ISS

Genes annotated directly: enables, IEA (9):
- bst1.L (bone marrow stromal cell antigen 1 L homeolog)
- cd38.L (CD38 molecule L homeolog)
- ctbs.L (chitobiase L homeolog)
- ctbs.S (chitobiase S homeolog)
- hpse2.L (heparanase 2 (inactive) L homeolog)
- manea.L (mannosidase, endo-alpha L homeolog)
- maneal.L (mannosidase, endo-alpha-like L homeolog)
- maneal.S (mannosidase, endo-alpha-like S homeolog)
- mutyh.L (mutY DNA glycosylase L homeolog)

Further genes annotated to more specific terms (98):
- adprh.S (ADP-ribosylarginine hydrolase S homeolog)
- hyal2.L (hyaluronidase 2 L homeolog)
- otogl2.L (otogelin L homeolog)
- sarm1.S (sterile alpha and TIR motif containing 1 S homeolog)
- edem3.S (ER degradation enhancer, mannosidase alpha-like 3 S homeolog)
- glb1.L (galactosidase beta 1 L homeolog)
- smug1.L (single-strand-selective monofunctional uracil-DNA glycosylase 1 L homeolog)
- man1a2.L (mannosidase, alpha, class 1A, member 2 L homeolog)
- ogg1.L (8-oxoguanine DNA glycosylase L homeolog)
- naga.S (N-acetylgalactosaminidase, alpha- S homeolog)
- edem2.L (ER degradation enhancer, mannosidase alpha-like 2 L homeolog)
- man2b2.L (mannosidase, alpha, class 2B, member 2 L homeolog)
- man1a1.L (mannosidase, alpha, class 1A, member 1 L homeolog)
- gba2.S (glucosidase, beta (bile acid) 2 S homeolog)
- fuca2.L (alpha-L-fucosidase 2 L homeolog)
- oga.L (O-GlcNAcase L homeolog)
- idua.L (alpha-L-iduronidase L homeolog)
- spam1.L (sperm adhesion molecule 1 (PH-20 hyaluronidase, zona pellucida binding) L homeolog)
- si.L (sucrase-isomaltase L homeolog)
- naga.L (N-acetylgalactosaminidase, alpha- L homeolog)
- gne.S (glucosamine (UDP-N-acetyl)-2-epimerase/N-acetylmannosamine kinase S homeolog)
- klb.S (klotho beta S homeolog)
- gne.L (glucosamine (UDP-N-acetyl)-2-epimerase/N-acetylmannosamine kinase L homeolog)
- galc.L (galactosylceramidase L homeolog)
- neil2.L (nei-like DNA glycosylase 2 L homeolog)
- man1b1.L (mannosidase, alpha, class 1B, member 1 L homeolog)
- cemip.S (cell migration inducing hyaluronidase 1 S homeolog)
- edem3.L (ER degradation enhancer, mannosidase alpha-like 3 L homeolog)
- man2c1.L (mannosidase, alpha, class 2C, member 1 L homeolog)
- XB5740036.L (uncharacterized XB5740036 L homeolog)
- naglu.L (N-acetylglucosaminidase, alpha L homeolog)
- manba.L (mannosidase, beta A, lysosomal L homeolog)
- adprs.L (ADP-ribosylserine hydrolase L homeolog)
- sarm1.L (sterile alpha and TIR motif containing 1 L homeolog)
- gbe1.S (glucan (1,4-alpha-), branching enzyme 1 S homeolog)
- ung.L (uracil DNA glycosylase L homeolog)
- XB5763442.S (provisional ortholog of chitinase acidic S homeolog)
- gba1.L (glucosylceramidase beta 1 L homeolog)
- XB5872372.S (pyrimidine-specific ribonucleoside hydrolase rihA S homeolog)
- agl.L (amylo-alpha-1,6-glucosidase and 4-alpha-glucanotransferase L homeolog)
- lyz.L (lysozyme L homeolog)
- myorg.S (myogenesis regulating glycosidase S homeolog)
- ganab.S (glucosidase II alpha subunit S homeolog)
- glb1l2.L (galactosidase beta 1 like 2 L homeolog)
- parg.L (poly(ADP-ribose) glycohydrolase L homeolog)
- hyal4.L (hyaluronidase 4 L homeolog)
- lctl.L (lactase like L homeolog)
- man2a2.L (mannosidase, alpha, class 2A, member 2 L homeolog)
- adprs.S (ADP-ribosylserine hydrolase S homeolog)
- mbd4.L (methyl-CpG binding domain 4, DNA glycosylase L homeolog)
- glb1l2.S (galactosidase beta 1 like 2 S homeolog)
- cemip.L (cell migration inducing hyaluronidase 1 L homeolog)
- klb.L (klotho beta L homeolog)
- fuca1.L (alpha-L-fucosidase 1 L homeolog)
- amy2b.S (amylase, alpha 2B (pancreatic) S homeolog)
- gbe1.L (glucan (1,4-alpha-), branching enzyme 1 L homeolog)
- adprhl1.S (ADP-ribosylhydrolase like 1 S homeolog)
- oga.S (O-GlcNAcase S homeolog)
- lyg2.S (lysozyme G-like 2 S homeolog)
- glb1l.L (galactosidase beta 1 like L homeolog)
- man2b1.L (mannosidase, alpha, class 2B, member 1 L homeolog)
- gusb.L (glucuronidase beta L homeolog)
- adprhl1.L (ADP-ribosylhydrolase like 1 L homeolog)
- man2a1.L (mannosidase, alpha, class 2A, member 1 L homeolog)
- pgghg.L (protein-glucosylgalactosylhydroxylysine glucosidase L homeolog)
- treh.L (trehalase L homeolog)
- neu4.S (neuraminidase 4 (sialidase) S homeolog)
- gabpb2.S (GA binding protein transcription factor subunit beta 2 S homeolog)
- gla.S (galactosidase alpha S homeolog)
- hexd.L (hexosaminidase D L homeolog)
- ganc.L (glucosidase alpha, neutral C L homeolog)
- man1a1.S (mannosidase, alpha, class 1A, member 1 S homeolog)
- neil3.L (nei-like DNA glycosylase 3 L homeolog)
- hexb.L (hexosaminidase B (beta polypeptide) L homeolog)
- mogs.L (mannosyl-oligosaccharide glucosidase L homeolog)
- engase.L (endo-beta-N-acetylglucosaminidase L homeolog)
- gusb.S (glucuronidase beta S homeolog)
- gba3.L (glucosidase, beta, acid 3 (gene/pseudogene) L homeolog)
- hyal2.S (hyaluronidase 2 S homeolog)
- chit1.S (chitinase 1 (chitotriosidase) S homeolog)
- amy2a.L (amylase, alpha 2A (pancreatic) L homeolog)
- cemip2.L (cell migration inducing hyaluronidase 2 L homeolog)
- man1c1.S (mannosidase, alpha, class 1C, member 1 S homeolog)
- XB5872372.L (pyrimidine-specific ribonucleoside hydrolase rihA L homeolog)
- agl.S (amylo-alpha-1,6-glucosidase and 4-alpha-glucanotransferase S homeolog)
- neu1.L (neuraminidase 1 (lysosomal sialidase) L homeolog)
- fuca1.S (alpha-L-fucosidase 1 S homeolog)
- lct.L (lactase-phlorizin hydrolase L homeolog)
- mpg.L (N-methylpurine DNA glycosylase L homeolog)
- man1c1.L (mannosidase, alpha, class 1C, member 1 L homeolog)
- cemip2.S (cell migration inducing hyaluronidase 2 S homeolog)
- kl.S (klotho S homeolog)
- tdg.S (thymine DNA glycosylase S homeolog)
- man2a2.S (mannosidase, alpha, class 2A, member 2 S homeolog)
- kl.L (klotho L homeolog)
- neu3.3.L (neuraminidase 3 (membrane sialidase) gene 3 L homeolog)
- edem1.L (ER degradation enhancing alpha-mannosidase like protein 1 L homeolog)
- ganab.L (glucosidase II alpha subunit L homeolog)

Identifier: GO:0016798
Synonyms: glycosidase activity
Parent terms: is a hydrolase activity
Child terms with annotated genes: hydrolase activity, hydrolyzing O-glycosyl compounds (87); hydrolase activity, hydrolyzing N-glycosyl compounds (20)
